# nervous system disease

Organism: Homo sapiens
Source: Harmonizome dataset DISEASES Text-mining Gene-Disease Association Evidence Scores
Set type: disease
Association: gene-disease associations from automated text-mining of biomedical literature
Measurement: association by text-mining

A disease of anatomical entity that is located_in the central nervous system or located_in the peripheral nervous system. (Human Disease Ontology, DOID_863)

Genes (1649):
PRNP MBP APOE PLAT ACHE TH MAPT DMD HTT SOD2 IFNB1 BCHE APP PSEN1 BDNF CD4 MOG NGF CASP3 AQP4 LRRK2 RHO ALB MAOB BACE1
TNF INS TTR GDNF RB1 CHAT ATXN3 PMP22 GFAP ACE GJB2 IL1B VEGFA FXN CRP TARDBP AKR1B1 MPZ CAT MMP9 IL6 MAG SMN2 PSEN2 AKT1
SCN1A CDK5 TP53 TAC1 COMT DAG1 MYOC CHRNA4 GPX1 CDK4 DNAH8 GPX4 TGFB1 GPX5 CACNA1A ADAMTS2 SNCA BAX MAP2 ICAM1 GRN PNPLA6 C9orf72 CDK2 CFH
NOTCH1 PLP1 SMN1 IGF1 JUN HSPA4 CALB1 COL6A1 FUS SYP NOTCH3 SLC1A2 NPS ARSA F2 FGF2 NOTCH4 SAG CCL2 HEXA RBFOX3 MTHFR PAX6 FOS DRD2
GRIN2B RPE65 AIF1 GJB1 CD79A CCND1 PRKN GAD2 ABCA4 POMC CALCA GLB1 RBP3 IGKV1-17 LAMA2 CNTF S100B DECR1 SLC18A2 DYSF MAOA DDC PLG SPAST MUSK
CRYAB TSPO CDKN2A ENO2 MMP2 UTRN NES GALC FN1 F5 ATXN1 GOLPH3 DNTT PTGS2 TGFBI HMOX1 GSK3B NOS3 PVALB SLC26A4 GJB6 VIM CREB1 RPGR CRYGS
NGFR IDE FTL NTF3 SCN8A LMNA EMD CRYAA NEFH GLUL DCX MMD YWHAQ VCP PARP1 OCLN POLG PDYN DNM2 FTH1 REN FOXP3 CAPN3 ATXN2 SLC1A3
MGAM SST SGCA SERPINC1 MME GRM5 CNR1 CDKN1A CST7 CRX SOD1 PINK1 MAPK8 GSR OPTN CA4 NPY PPARG CXCL10 TWNK GRIN2A MAP4 TLR4 SMUG1 IL10
SCN3A CTSB PABPN1 TF PHF1 ITGAM NCSTN FKTN CRB1 VCAM1 LAMA3 HLA-C MFN2 CD68 GUCY2D AVP HEXB NDUFB11 PANK2 TGFB2 PITX3 CAST LGI1 ASPA ATP1A2
HTRA1 TJP1 VWF ATXN7 GCH1 IL1A ASPSCR1 PARK7 LDLR ELP1 ADAM10 F3 AGER CCR5 ABCD1 CAMP AR ADORA2A ALS2 GRIA1 CBS SNCB BEST1 EDA CSTB
SLC6A4 CDK6 ITGA4 CALM1 CALM2 HLA-B MYO7A CALM3 RTN4 CLU CCR2 NDP SELP GSTA4 HBA2 TIMP1 CLDN5 GSTA3 APBB1 HTR1A GSTA1 SIRT1 GSTA2 CP NEFM
SNCAIP FKRP EDN1 PTPA CCL3 PLA2G1B IL2 CTSD HCRT TNFRSF1B SERPINE1 CYP1B1 TNFRSF1A GAPDH CARD17P MTOR PROS1 EPM2A TLR2 PORCN GAP43 ATP13A2 CST3 DCTN1 ESR1
SORL1 NPPA MPO KCNJ10 PSENEN GRM1 CHM TRH CAV3 MBTPS1 KNG1 PDE6B DBH NFE2L2 APH1A SGCD ALPP ELANE SPG11 SGCG MITF ALPL APLP2 L1CAM BCL2L1
ALPG DCXR HBA1 B2M KCNQ2 MAPK14 FGF1 LYZ TTN RLBP1 STAT3 KCNA1 TRPV1 GJA8 CX3CR1 CD40 AIFM1 GBA1 CYP2D6 HLA-A NHLRC1 MTR DPT BEAN1 NTF4
SCN2A HDAC9 CASP9 MRAP VSX1 CRYGD IFITM2 RCVRN IFNA1 GDAP1 GYPE ATL1 MYOD1 GSN RPGRIP1 OTOF ITGA2B CHMP2B NOS2 MTMR2 LINGO1 AIPL1 CCL5 PON1 NRTN
FASLG PIK3C2A ACO2 PICALM WFS1 GAN CYP2D7 PCNA USH2A LOXL1 SYN1 ADCYAP1 TMTC1 MMP3 NRL PENK NR2E3 GJA1 IL4 GNE IL17A F8 RS1 OPA1 ACTG1
APOA1 CLCN1 TYR APOB CEP290 CDKN1B GAL PNMA2 IL1RN ITGA2 CXCR3 NYX NEFL SACS PLA2G6 LEP PRPF31 LRP5 SLC18A3 UBB BACE2 APLP1 BCS1L NPC1 CA2
AMPH ANXA5 SETX OMD NTS CASP8 DRD3 TAP1 VIP FOXC1 CD40LG E2F4 CD34 GJA3 SELE CLN3 CSN1S1 CTSS SRC CXCL12 FMR1 CXCL8 CFB HIF1A CD80
OPN4 CD86 SCN1B CRYBB2 TIMP3 CR1 EIF2AK3 SNCG MAP1B CTLA4 HMGCR BECN1 MSTN FLNA RBL2 DNAJB1 ROM1 COCH CD44 SLC17A7 PER1 ACTB DPYSL2 NPTX2 IL2RA
TXN OLIG2 EGR2 VSX2 SHH PLEKHG4 CNP NR3C1 PDE4D GABRG2 PRPH2 RDH5 CRYBB1 GOT2 TLR3 MMP1 STAT1 SPTBN2 POMGNT1 CDH23 PTEN S1PR1 TULP1 NPR1 ERVW-1
HMGB1 PLIN2 HLA-DRB5 UBC TFRC ELOVL4 FYN HSP90AA1 TOMM40 FLT1 HLA-DRB1 MYD88 GUCY2C HRAS C3 HSPA8 POMT1 GRIA2 RELN HSF1 TIMP2 LTF DNM1L RYR1 NIPA1
NCAM1 CXCL9 DPYSL5 CRH G6PD GJB3 UCN MLX ABCB1 GRK1 OTX2 SGCE ABCA1 CHRNA1 APTX GAD1 THY1 SPP1 OAT LMNB1 GCDH KCNQ3 CALB2 PRRT2 ITM2B
ADCY2 CRLF1 F7 HTR1F RPS27A UBQLN2 FZD4 SLC25A17 IAPP CSF2 MIP GRM4 RTN4R CRYGC PPP1R12A KIF21A TUBA1A CACNA1F SLC2A1 HSF4 DDIT3 PPT1 A2M VPS13A GOT1
NF1 TPH1 MAPK3 VPS35 LPA TBP HSPD1 CTSA IKBKG ATM ESD MB RDH12 PITX2 GCG UBE2K INSR BIN1 HSPB8 MARCHF7 ADA NR0B1 E2F1 PTGDS NGB
DLG4 ATP1A3 E2F3 COG2 TMC1 HSPB1 COLQ CS CAPN2 TTPA SIRT2 INA APCS HEYL CAV1 ACKR1 PRCD PRF1 HTRA2 CDK1 TKT RICTOR GK H3-3B H3-3A
CCN2 LCK DUX4L6 PDE5A MNX1 H3-7 CCR1 RAC1 ANG SPG7 P2RX7 PTH MX1 SQSTM1 PRL HAP1 USH1C CHRNE MTM1 CD276 LTA KCNQ4 ABCD2 AHR RAC3
POU3F4 MYOG TAT IDO1 CXCL1 AFG2A BBS2 CHST6 SLC6A1 CASP6 SOX10 VLDLR PGF DMPK HTR3A CTSC COL6A2 LOX NAIP RAPSN NTRK1 MFN1 CCND3 DHCR24 SLC12A3
ATN1 FBXO7 GRIA4 ADM UBQLN1 B3GAT1 TFAM TNNT2 STK38 PPBP KIF5A PCDH15 NELFCD ANGPT1 SGCB KDR BCL2 ACP3 HNRNPA1 WDR36 ERCC6L HP SDF4 PER2 HPR
DES C5AR1 SEMA3A EDNRA EFHC1 FKBP1A PRND TBX21 GPR143 MDM2 IFT122 GRM2 PPP1R1B ERG FIG4 THBD SORT1 MT3 PANK1 ASIC1 ALOX5AP FOSB SPTLC1 SOX2 TECTA
CNGA3 BFSP2 CPVL NFKBIA AGAP3 LMX1A POMT2 DBN1 AFG3L2 PPARA MERTK TMEM106B ESR2 VDR COL6A3 TLR9 PTCH1 CD19 ADAM17 COL18A1 RD3 TRPV4 CDKL5 EPHA4 PPIG
SURF1 JPH3 MYO15A DUX4L8 NFASC MSMB TACR1 PRRC2A ITPR1 DCN KRT12 ANK1 CAMK2G COL8A2 NR4A2 TNC PCLAF ADORA1 KCNJ13 DOK7 CD59 CA13 CA1 ATXN10 FABP3
HDAC6 HRH3 PANX1 CRYBA1 NRG1 ABCA7 UBE2S PRX PKM PITX1 CCL4 REEP1 SERPINB1 SCARB2 PRKCG NLRP3 MYO6 GRM6 TREM2 MFRP A1BG ATF3 EGFR CX3CL1 TOR1A
MYOT TICAM2 OGDH KERA SLC12A6 MECP2 IMPDH1 RAMP1 KEAP1 CDR2 OGT NF2 MGAT4C POU4F1 AQP1 TRIM37 SCN9A GLS PPIF EN1 CD46 OMG ALOX5 LARS1 TFPI
PTPN11 NHS SEBOX TDP1 CA14 NDUFA1 IL7R CCK SDC2 SP6 CRYGB THAP1 PIN1 BCL2L11 PEX19 ANGPT2 SORD ENO1 LUM APOH GREM2 CYP2C19 FRMD7 PLA2G7 ADNP
CRYBA4 PRTN3 ATF4 LMX1B EFEMP1 TSPAN10 TRPM1 SCARB1 ELAVL3 KAT5 PGRMC1 FPR2 PTPRD CYCS BMP4 NMNAT1 ARSH CD69 KCNMA1 CALHM1 GLS2 CYP46A1 GABBR1 CXCL13 SLC11A2
APPL1 CD36 PTGS1 STXBP1 GSTM1 HS1BP3 HTRA3 ANO5 SH3TC2 PF4 FOXE3 PJVK PTPRC OPA3 CADM1 IGHMBP2 SERPINE2 GLA TMPRSS3 AMH ETHE1 CRYZ LCA5 PSAP EPO
MGP UBIAD1 PPP4C TGM2 HSD17B10 AGT IGFBP3 COL4A1 CLCN2 SELL NMT1 TRPA1 F2R CREBBP SEPTIN5 PTPN12 GCLC IRF6 MRS2 THBS1 SP1 PRPF3 PKLR RNASEH2A GHRL
MIF NOS1 LAMP1 DLL1 SLC4A11 AVPR2 GIGYF2 ATP12A F10 ATP4A CERKL AGTR1 SLC17A6 CNGB3 AOC3 XBP1 MYH9 PRSS21 ATG5 CABIN1 CNTN2 CA3 COPS2 POLR1D GM2A
GDF5 KIF1B TPPP GAA TNFSF13B OTC TPM1 EYS GPHN SCN4A EIF2S1 IGHV3-30 PNKD MUC5B ITGAL MARK3 PDGFB LGALS4 CDH2 NDRG1 CCND2 SMAD2 FA2H LY96 PLAU
C2 FBN1 CDNF PRPF8 ZFYVE26 SLC6A3 GARS1 APOD CDR1 CNOT2 CCNA2 HSPA1A SSPN LITAF PIDD1 HDAC1 CDC42 KCNK18 EGR1 BMP2 CORT BBS1 FGF20 SLC25A16 HFE
SLC7A11 KRIT1 LAMB2 VEGFB EIF2B5 RDH8 FGFR2 MPIG6B HM13 GJC2 TPP1 NOG GRIA3 LAP3 CXCR2 FOXP2 ASRGL1 CXCL2 ATF6 CYP1A2 UCP2 CNTNAP2 GAK COL11A1 MAP3K5
IARS1 TREX1 DYNC1H1 CCR7 DYRK1A NUMB GUSB MAPK9 COL2A1 PAX3 CCM2 HOMER1 EDNRB GPR162 CTRL RPS6KB1 GUCA1A NDUFS4 HSPG2 SELENON PREP GRIN2C SIRT3 CCR3 CLN5
TXNDC9 OR4F29 VCL MYF5 CNBP RING1 HK1 KRT3 COL11A2P1 MMP8 CCDC62 PMP2 SBF2 PLEC GPR37 PITPNM1 PLA2G2A CASQ1 BSCL2 PON2 CLEC16A FAAH CREM NPHP1 WDFY2
IFNG CTDP1 DRD1 SLC17A5 TSPAN12 EPOR MMP12 ATP7A AXL CCL13 COL11A2 RAB3A OPRM1 TNFRSF21 JAK2 MAP3K12 HLA-DPB1 CD5 MMP14 FGF8 PROM1 GRIK1 MLC1 CALCRL XIAP
NPC2 ADGRV1 RPS19 CCR6 HSPA5 TRAC FGF14 GGT1 MYH6 TTBK2 MBTPS2 MDH1 GSTT4 GSTT1 PPP2R2B APAF1 UNC93B1 HAND1 HEXD FURIN CFAP410 RCAN1 PFKM E2F5 TES
SELPLG PTMS TYRP1 LDB3 ATG4C ABAT AAAS GALK1 ALDH3A2 XRCC6 P4HB SMARCA2 HIP1 ZDHHC17 REL APBA1 ATOH7 TGM1 FRG1 SERPINH1 PDE6A NDUFS7 IL18 TRPM8 BCO1
ADRB1 RNF19A CDH5 NFIX ERN1 MBNL1 BMP7 LARGE1 BSN SPART KLK6 DPP6 WASHC5 RP2 TRIM32 CD200 CIB1 AFP CD1D BBS4 ERBB2 PLA2G4A GSTP1 RAB8A UBA52
SIRT5 COA8 NPPB CAV2 TNFSF10 CXCL11 PTGFR CARTPT MAP3K13 HCCS F12 ADRB2 CHRND PLEKHA1 IGF1R SYNE1 MCOLN1 LIG3 MYEF2 CSF1R PGK1 CA6 HSPA9 NRP1 MRI1
ACTA1 SLC1A1 NRGN AHSG IRF1 GPANK1 ESAM ECE1 EFS DAND5 MDH2 CRYBB3 RNASE2 SLC6A2 HLA-DQA1 RP9 NQO1 SOX1 GNAT2 OR10K2 ACO1 REST TNNI3 ATP7B ABCD3
KYAT1 SYCN HMGA2 OGG1 GLO1 NRCAM IL23A CCL20 HRH1 KCNA2 DNAJC5 KCNN3 APOC1 M6PR S100A9 ZNF141 MARK2 NEUROD1 OLIG1 PTER GNRH1 COL4A5 ID2 NCAN CHKA
BANF1 FBLL1 AIRE PAX2 LRAT NFIC FGFR1 SIRT6 NLE1 MAPK1 AQP5 CDKN1C SLC1A6 LAX1 TNFRSF11B KMO SNAP25 CASP2 SERPINF2 ABCG2 ATP2B2 TFCP2 WHRN POU4F3 AADAT
PPY WIPF2 IDH2 C1QTNF5 SMPD1 MAF SRPX2 HLA-E C19orf12 CACNA1B ARL3 PADI2 IRS1 ITGB3 GYPC IL1R1 MSRA GHRH CHRNB1 NOX4 PRDX6 PHOX2A GSTM2 HLA-DMA GPNMB
LTBP2 HVCN1 ELAVL4 H4C3 H4C2 H4C1 H4C6 H4C5 H4C4 H4C12 H4C11 H4C9 H4C8 H4C15 ISCU H4C14 BMP2K GZMB OR10K1 COX5A FUT2 TFEB H4C13 H4C16 SOCS3
CD55 CLIP1 RPSA ZFYVE27 CAMK2A SCG2 NDUFS3 CCL11 CYP4V2 HSD17B4 SIX6 CFP DHX9 TIMM8A CHRNB2 SRR VDAC1 PCDH19 SIRT7 DRD4 RBBP4 SKAP2 EPHX2 IFNAR1 GC
SLC19A2 LGALS3 CPB2 IFNA2 IL31RA ADAM9 CHRFAM7A ETFA KCNV2 PRB3 PRDX5 FGD4 CSF3 CHGA COQ2 PSMC6 NR3C2 IVL TYROBP PDSS2 QDPR RTN3 GNAT1 CLDN11 CASQ2
IRX2-DT SIRT4 CFHR1 SLC19A3 CA5A CD52 HIP1R ATG7 HNRNPC COX10 RANBP2 DLST MMP10 GATA3 GABRA1 BSND BGN HSP90B1 HMOX2 SLC8A1 CD163 OR10T2 BFSP1 FGD1 TYMP
LRRK1 NOX1 QPCT MEF2C CASP7 SMAD3 SIL1 JAG1 MYO5A EPHA1 DST GRIN2D MS4A6A APBA2 RET WT1 COX4I1 KMT2A MYH14 SYT1 KCNA4 CASK ARC RIPK1 SPHK2
HNRNPDL FKBP4 CCNB1 SCO2 ELAVL2 ADSL ELOVL6 SUMF2 GUCA1B PTN SMPD2 PAX7 IMMT SKP1 LAMP2 SIX1 MYOF DNMT1 SULT2A1 TOX S1PR5 RELA CPLX2 GPX3 SPG21
NAA50 FOXI1 CFHR3 GUCA2A CYP2E1 PPP2CA CD200R1 TYK2 HTR2C ECI1 BLMH CETP CYBB TMIE NEB CDC25A NINJ2 SYVN1 SELENOS ALMS1 CRYBA2 ARRB1 AK6 FLVCR2 FBXO17
PATE1 GSS TMPRSS4 CLN6 DPP4 APBB2 PAFAH1B1 PDE4A HLA-DQB3 TUB ZNF469 SPR FBL HSPA1B LIM2 EFNA5 DARS2 HPX MEF2D CACNA1H CNGB1 HMCN1 PDE6C CDSN AFF2
F9 SULT2B1 SLITRK1 NOL3 APOA2 PTPN3 CYP3A4 ALAD ABCC8 HDAC3 BGLAP CDH1 CXCR4 AATF WAPL RCC1 BNIP3 CCL7 SEMA6C SLC17A8 KARS1 RP1L1 SIX3 ERAS ITGA7
PHYH SPARC TGFB3 GJC3 EDN3 SIGMAR1 DCT IREB2 LPL NOD2 BDKRB1 OR6B2 NSF SERPINF1 ZFPM1 MGAT5 CIITA GLG1 KCNC1 STAT4 XK PTGES RBPJ MATK SPTAN1
S1PR3 CD27 PYGM LATS2 PPARGC1A CKM LHFPL5 AMIGO2 CYP2B6 ASS1 HPGDS IRF3 RNASE3 PPP1CA ACE2 STAT6 CABP4 SV2A TNS1 TTBK1 PYGL ABCC6 SRY MRPS7 MBD1
TAF15 NOVA2 GSDME TG PROCR VKORC1 CLDN1 COL1A1 TYRO3 MMP7 VCAN FGB PDCD10 PER3 BMP8B CYP2C9 ACAN C4A VSNL1 XG CRHR1 SYN3 LYVE1 SAA1 PYGB
GABRD GAB2 PIKFYVE VGF AHI1 TPI1 HDAC2 HINT1 GP6 CYGB PLEK GALNS HAS1 STMN2 DDIT4 CCL4L2 GALR2 EIF2B2 NTSR1 MLANA ELOVL1 ICAM3 UNC13A SCN10A LRP2
RIMS1 LRP4 KCNC3 GRM7 ETV3 MDK ATP11A SERF1A SERF1B GGA1 ALLC MANF DENND2B HES5 MYBL2 CCL4L1 UNC119 PLS1 ATP6V1B1 DICER1 KCNN4 KIF11 BDKRB2 CLDN14
